# GSS

Organism: Homo sapiens
Source: Harmonizome dataset CCLE Cell Line Gene Mutation Profiles
Set type: cell line
Association: gene-cell line associations by mutation of gene in cell line
Measurement: gene mutation by hybrid capture sequencing

A immortal human stomach-derived cell line cell that has the characteristics: Human gastric cancer cell line derived from metastasis at liver. (Cell Line Ontology, CLO_0050795)

Genes (106):
ACACA, ADAM12, ADAM28, ADGRG4, AFF3, AKAP9, ALPK1, APC, AURKC, BTG1, CAMK2D, CDK11A, CDK11B, CDKN2A, CEP43, CHD1, CHEK2, CIC, CIT, CLTCL1, CSMD3, CTBP2, DGKB, EDN1, EPHA5,
EPHA6, ETV1, FASLG, FBXW7, FLT4, FMN2, FMO4, FN1, FOXP1, GLI1, GRIA3, GSK3B, GUCY2C, HDAC2, HEPH, HNF1A, IKBKE, ILK, ITPR2, KALRN, KMT2C, KSR2, LPP, MAML3, MAP3K13,
MAP3K14, MAPK14, MECOM, MERTK, MFSD2A, MRTFA, NCAM1, NEDD9, NEK3, NFIA, NPM1, NPR1, NR1H2, NSD3, NUP153, PAPPA, PAX3, PDE4DIP, PEX5L, PIK3C2A, PLK2, PRAG1, PRKCI, PRKDC, PXN,
RECQL4, RGL3, RIMS2, ROBO2, RPS6KA5, RPS6KL1, SBK2, SIK2, SMARCA4, SMG1, SRSF3, STAT1, STK25, STK31, TAB1, TAF1L, TEK, TET1, TMEM123, TOP1, TP53, TP63, TP73, TPO, TRPS1,
TTN, UNC13C, VEGFC, WHR1, ZBTB16, ZNF423
